# methoxsalen

Organism: Homo sapiens
Source: DSigDB
Evidence: ChEMBL activity

Targets (3):
- CYP1A2 (cytochrome P450 family 1 subfamily A member 2): AC50 15.85 nM
- CYP2D6 (cytochrome P450 family 2 subfamily D member 6 (gene/pseudogene)): AC50 5011.87 nM; Potency 5011.9 nM
- CYP3A4 (cytochrome P450 family 3 subfamily A member 4): Potency 6309.6 nM; Potency 12589.3 nM; AC50 6309.57 nM
